Organism: Homo sapiens
Source: Enrichr library HumanCyc 2016
Set type: genes taking part in a curated pathway
Resource: http://humancyc.org/

Genes (9):
ALDH2, SULT1A3, SULT1A2, UGT2B11, MAOA, ADH6, ALDH3A2, ADH1B, SULT1A1

Gene list: serotonin degradation Homo sapiens PWY-6313
